AMPYRONE
Homo sapiens, Probes & Drugs

Targets (5):
- REP: biochemical pActivity 5.47
- TGR: biochemical pActivity 4.3
- PTGS2 (prostaglandin-endoperoxide synthase 2): biochemical pActivity 4.38
- PTGS1 (prostaglandin-endoperoxide synthase 1): biochemical pActivity 4.58
- BCHE (butyrylcholinesterase): biochemical pActivity 4.16
